Relations of Homo sapiens MDH1 in MSigDB transcription factor motif sets, through Pathway Commons

MDH1 has its expression controlled by ESRRA; HMGA1; MAZ; MIF; RFX1; STAT6.